L-leucine metabolic process
Arabidopsis thaliana, Gene Ontology annotations

The chemical reactions and pathways involving L-leucine, 2-amino-4-methylpentanoic acid.

Identifier: GO:0006551
Synonyms: L-leucine metabolism
Parent terms: is a branched-chain amino acid metabolic process; is a proteinogenic amino acid metabolic process
Child terms with annotated genes: L-leucine catabolic process (7); L-leucine biosynthetic process (16)
Aspect: biological process
Evidence codes: IMP mutant phenotype

Genes annotated directly (2):
- VAT1 (VALINE-TOLERANT 1): acts upstream of or within, IMP PMID:20497381
- AT4G20930 (6-phosphogluconate dehydrogenase family protein): acts upstream of or within, IMP PMID:28705827

Further genes annotated to more specific terms (23):
AT1G50110, AT1G80555, AT2G26800, AT2G43090, ATBCAT-5, BCAT-1, BCAT-2, BCAT3, ETFBETA, ETFQO, IIL1, IMD1, IMD2, IMD3, IMS1, IMS2, IPMI1, IPMI2, IVD, MAM1, MAML-4, MCCA, MCCB
